Organism: Homo sapiens
Source: DisGeNET, all sources
Class: Neoplastic Process

Score 0.3 or more (1):
BAP1

Score 0.1 to 0.3 (3):
- EGFR (epidermal growth factor receptor)
- CRTC1 (CREB regulated transcription coactivator 1)
- MAML2 (mastermind like transcriptional coactivator 2)

Score below 0.1, mostly text-mined (149):
TP53, ERBB2, CRTC3, TP63, MUC4, AREG, CASP3, CDH1, CREB1, MUC1, MUC5AC, NR4A2, RPE65, UVRAG, CKAP4, APC, BMI1, CTNNB1, FHIT, FLT1, HMOX1, KRAS, MCL1, MDM4, ABCC1,
MSH3, MUC6, NFIB, POU5F1, MAPK1, CXCL12, SOX2, CXCR4, HMGA2, CD274, HES5, AKT1, ALCAM, ALDH1A1, ALDH3A1, AR, ASCL1, CCND1, BCL2, BRAF, BUB1, CASP6, CASP8, RUNX3, CD44,
CDH3, CDK4, CDKN1B, CDKN2A, CEACAM5, CENPF, CFTR, NQO1, DNMT1, EPHB2, EWSR1, FUCA1, GABPA, SFN, GZMB, HLA-G, HES1, IGF1, IGF1R, IKBKB, IL1RN, STT3A, KIT, EPCAM, MDM2,
CD99, MT1E, MT-CO1, MYB, MYC, NFE2L2, NOS1, NOS2, NTRK1, NTRK3, NUMA1, PGR, ABCB1, PIK3CA, PIK3CB, PIK3CD, PIK3CG, PTPA, MAPK3, PTGS1, PTGS2, PTHLH, RAD52, SGCB, SGTA,
SLC2A1, SOX10, SPARC, STAT3, TGFA, TGFB1, TPM3, TWIST1, VDAC1, VEGFA, XRCC4, BSND, BECN1, CTNNAL1, TNFRSF10B, CLIC3, GPR55, HDAC9, MAML1, MUC12, YAP1, POU6F2, PHLDA1, DICER1, BRD4,
HPGDS, LEF1, BPIFA1, HDAC7, WWOX, ANO1, C19orf48P, LINC00473, NUTM1, MUC19, HMSD, MIR127, MIR132, MIR17, MIR195, MIR20A, MIR21, MIR221, MIR302A, MIR34A, POU5F1P3, POU5F1P4, MUC5B, COMMD3-BMI1

Disease: Mucoepidermoid Carcinoma
UMLS: C0206694
